Factor: STAG1 (STAG1 cohesin complex component)
Organism: Homo sapiens
Source: GTRD 20.06 (part 5 of 5)
Method: at least one ChIP-seq meta-cluster of the factor in the promoter, -1000 to +100 bp from the transcription start site

Bound genes, continued:
RPS3A, RPS3AP18, RPS4X, RPS4XP16, RPS4Y1, RPS6, RPS6KA1, RPS6KA2, RPS6KA2-IT1, RPS6KA4, RPS6KA5, RPS6KA6, RPS6KB1, RPS6KB2, RPS6KL1, RPS6P17, RPS7, RPS8, RPS9, RPSA, RPSAP31, RPSAP43, RPSAP71, RPTOR, RPUSD1,
RPUSD2, RRAD, RRAGA, RRAGB, RRAGC, RRAGC-DT, RRAS2, RRBP1, RREB1, RRM1, RRM2B, RRN3, RRN3P1, RRP1, RRP12, RRP15, RRP1B, RRP36, RRP7A, RRP7BP, RRP8, RRP9, RRS1, RRS1-DT, RSAD1,
RSBN1, RSBN1L, RSF1, RSL1D1, RSL24D1, RSPH1, RSPH1-DT, RSPH3, RSPH4A, RSPO2, RSPRY1, RSRC1, RSRP1, RTBDN-AS1, RTCA, RTEL1-TNFRSF6B, RTF1, RTF2, RTKN, RTKN2, RTL5, RTL8C, RTL9, RTN1, RTN2,
RTN4, RTN4IP1, RTN4R, RTN4RL1, RTN4RL2, RTP1, RTP3, RTRAF, RTTN, RUBCN, RUBCNL, RUFY2, RUFY3, RUFY4, RUNX1T1, RUNX2, RUNX3, RUSC1, RUSC1-AS1, RUSC2, RUSF1, RUSF1-DT, RUVBL1, RUVBL1-AS1, RUVBL2,
RWDD1, RWDD3, RWDD3-DT, RXFP3, RXRA, RXRB, RXYLT1, RYR2, RYR3, S100A1, S100A11, S100A13, S100A14, S100A2, S100PBP, S1PR1, S1PR4, SAAL1, SACK1A, SACK1D, SACK1F, SACK1G, SACK1H, SACM1L, SAE1,
SAFB, SAG, SAGE1, SALL4, SAMD11, SAMD14, SAMD15, SAMD3, SAMD4A, SAMD4B, SAMD5, SAMD8, SAMD9, SAMSN1, SAMTOR, SAP130, SAP18, SAP18P1, SAP30BP, SAPCD1, SAR1B, SARAF, SARM1, SARS2, SART1,
SART3, SASS6, SAT1, SAT1-DT, SAT2, SATB1, SATB2, SATL1, SAV1, SAXO3, SAXO5, SAXO6, SBDS, SBDSP1, SBF1, SBF2-AS1, SBK1, SBK2, SBNO1, SBNO1-AS1, SC5D, SCAANT1, SCAF1, SCAF11, SCAF4,
SCAF8, SCAI, SCAMP1-AS1, SCAMP2, SCAMP4, SCAMP5, SCAND1, SCAND3, SCAND3-AS1, SCAP, SCARA5, SCARB1, SCARNA11, SCARNA16, SCARNA2, SCARNA21, SCART1, SCAT1, SCCPDH, SCD5, SCFD1, SCFD2, SCG2, SCG3, SCG5-AS1,
SCGB1C1, SCGB1C2, SCGB2A1, SCGB2A2, SCIRT, SCMH1, SCN1A, SCN2A, SCN3A, SCN3B, SCN4B, SCN5A, SCN8A, SCNN1A, SCNN1B, SCNN1G, SCO1, SCO2, SCP2, SCRIB, SCRN2, SCTR-AS1, SCUBE1, SCX, SCYL1,
SCYL2P1, SDAD1, SDAD1P1, SDC1, SDC3, SDCBP2, SDCCAG8, SDE2, SDF2L1, SDF4, SDHA, SDHAF1, SDHAP2, SDHAP3, SDHB, SDHC, SDHD, SDK1, SDK2, SDR39U1, SDR42E1, SDR42E1P5, SDS, SDSL, SEC11A,
SEC11C, SEC13, SEC14L1, SEC14L2, SEC14L5, SEC16A, SEC22A, SEC22B, SEC22C, SEC23A, SEC23A-AS1, SEC23IP, SEC24A, SEC24B, SEC24B-AS1, SEC24D, SEC31A, SEC31B, SEC61B, SEC61G, SEC61G-DT, SEC62, SEC63, SECISBP2, SECISBP2L,
SEH1L, SEL1L2, SEL1L3, SELE, SELENOH, SELENOI, SELENOK, SELENOM, SELENOP, SELENOS, SELENOV, SELENOW, SELL, SELPLG, SEM1, SEMA3B, SEMA3C, SEMA3D, SEMA3F, SEMA3G, SEMA4A, SEMA4B, SEMA4C, SEMA4D, SEMA4F,
SEMA4G, SEMA5B, SEMA6A, SEMA6B, SEMA6C, SEMA6D, SEMA7A, SENP2, SENP3, SENP5, SENP6, SEPHS1, SEPTIN1, SEPTIN11, SEPTIN2, SEPTIN3, SEPTIN4, SEPTIN5, SEPTIN7, SEPTIN7-DT, SEPTIN7P13, SEPTIN7P2, SEPTIN7P9, SEPTIN8, SEPTIN9,
SEPTIN9-DT, SERBP1, SERF2, SERGEF, SERINC3, SERINC4, SERP1, SERPINA11, SERPINA7, SERPINB6, SERPINB8, SERPINB9, SERPINC1, SERPINE1, SERPINE2, SERPINF1, SERTAD1, SERTAD2, SERTAD3, SERTAD3-AS1, SESN1, SESN3, SETBP1, SETBP1-DT, SETD1A,
SETD2, SETD3, SETD5, SETDB1, SETDB2, SETMAR, SETP11, SEZ6L, SEZ6L2, SF1, SF3A1, SF3A2, SF3A3, SF3B2, SF3B4, SF3B5, SFI1, SFMBT1, SFMBT2, SFN, SFPQP1, SFR1, SFRP4, SFSWAP, SFT2D1,
SFT2D3, SFTA2, SFXN2, SFXN4, SGCB, SGCE, SGCZ, SGF29, SGK1, SGK3, SGMS1, SGO1, SGO2, SGPL1, SGPP1, SGSM2, SGTA, SH2B1, SH2B2, SH2B3, SH2D3A, SH2D5, SH2D6, SH2D7, SH3BGR,
SH3BGRL, SH3BGRL3, SH3BP1, SH3BP2, SH3BP5, SH3BP5L, SH3GL1, SH3GL3, SH3GLB1, SH3GLB2, SH3KBP1, SH3PXD2A-AS1, SH3PXD2B, SH3RF1, SH3RF2, SH3TC1, SH3YL1, SHANK1, SHARPIN, SHB, SHBG, SHC4, SHCBP1, SHFL, SHISA5,
SHISAL2A, SHLD3, SHOC1, SHOC2, SHOX2, SHPK, SHPRH, SHQ1, SHROOM1, SHROOM3, SIAH2, SIDT1, SIDT2, SIGIRR, SIGLEC14, SIGLEC15, SIGLEC5, SIGLEC6, SIK2, SIK3, SIKE1, SIL1, SIN3A, SIN3B, SINHCAF,
SIPA1, SIPA1L1, SIPA1L2, SIPA1L3, SIRAL2, SIRPB1, SIRT2, SIRT3, SIRT4, SIRT5, SIRT6, SIRT7, SIVA1, SIX1, SKA1, SKAP1-AS2, SKI, SKIC2, SKIC3, SKIC8, SKIL, SKOR1-AS1, SKP1, SKP2, SLA,
SLA2, SLAIN1, SLAMF1, SLAMF6, SLAMF7, SLAMF8, SLBP, SLC10A3, SLC11A2, SLC12A2, SLC12A2-DT, SLC12A4, SLC12A5, SLC12A5-AS1, SLC12A6, SLC12A7, SLC12A8, SLC12A9, SLC12A9-AS1, SLC13A5, SLC14A1, SLC14A2, SLC15A2, SLC15A4, SLC16A10,
SLC16A14, SLC16A3, SLC16A5, SLC16A7, SLC16A9, SLC17A3, SLC17A6, SLC17A9, SLC18B1, SLC19A1, SLC19A2, SLC1A1, SLC1A3-AS1, SLC1A4, SLC20A1, SLC20A2, SLC22A14, SLC22A15, SLC22A16, SLC22A23, SLC22A4, SLC23A1, SLC24A1, SLC24A3, SLC24A4,
SLC25A1, SLC25A12, SLC25A14, SLC25A15, SLC25A16, SLC25A18, SLC25A19, SLC25A20, SLC25A22, SLC25A23, SLC25A24, SLC25A25, SLC25A29, SLC25A3, SLC25A33, SLC25A36, SLC25A37, SLC25A38, SLC25A39, SLC25A4, SLC25A44, SLC25A45, SLC25A46, SLC25A48, SLC25A5,
SLC25A5-AS1, SLC25A51, SLC25A6, SLC26A11, SLC26A6, SLC27A1, SLC27A2, SLC27A3, SLC27A4, SLC27A5, SLC29A3, SLC29A4, SLC2A1, SLC2A1-DT, SLC2A13, SLC2A2, SLC2A3, SLC2A4, SLC2A4RG, SLC2A5, SLC2A8, SLC2A9, SLC30A1, SLC30A4, SLC30A5,
SLC30A9, SLC31A2, SLC33A1, SLC33A2, SLC34A1, SLC34A2, SLC35A2, SLC35A3, SLC35A4, SLC35A5, SLC35B1, SLC35B2, SLC35B4, SLC35D4, SLC35E1, SLC35E2B, SLC35E3, SLC35F1, SLC35F3, SLC35F4, SLC35F5, SLC35F6, SLC35G2, SLC35H1, SLC36A1,
SLC36A3, SLC37A1, SLC37A2, SLC37A3, SLC37A4, SLC38A1, SLC38A10, SLC38A2, SLC38A2-AS1, SLC38A4, SLC38A4-AS1, SLC38A5, SLC38A6, SLC38A7, SLC38A9, SLC39A1, SLC39A11, SLC39A13, SLC39A14, SLC39A3, SLC39A6, SLC39A7, SLC39A8, SLC3A2, SLC41A2,
SLC41A3, SLC41A3-AS1, SLC43A2, SLC44A1, SLC44A2, SLC44A3, SLC44A3-AS1, SLC45A4, SLC46A1, SLC46A3, SLC47A2, SLC48A1, SLC49A4, SLC4A10, SLC4A1AP, SLC4A2, SLC4A3, SLC4A4, SLC4A5, SLC4A8, SLC4A8-AS1, SLC51A, SLC52A3, SLC5A10, SLC5A2,
SLC5A3, SLC5A6, SLC60A1, SLC60A2, SLC60A2-DT, SLC61A1, SLC66A2, SLC66A3, SLC67A1, SLC68A1, SLC6A15, SLC6A16, SLC6A3, SLC6A4, SLC6A6, SLC6A8, SLC71A1, SLC71A2, SLC71A3P, SLC75A1, SLC7A5P1, SLC7A6, SLC7A6OS, SLC7A7, SLC8B1,
SLC9A1, SLC9A3-OT1, SLC9A4, SLC9A5, SLC9A6, SLC9A7, SLC9A9, SLC9B1, SLC9C2, SLCO3A1, SLCO4A1, SLCO5A1, SLFN12L, SLFN5, SLFNL1, SLIRP, SLIT1, SLITRK6, SLMAP, SLTM, SLU7, SLX4, SLX9, SMAD1, SMAD2,
SMAD3, SMAD4, SMAD5, SMAD7, SMAD9, SMAGP, SMAP2, SMARCA2, SMARCA4, SMARCA5, SMARCAD1, SMARCAD1-DT, SMARCAL1, SMARCB1, SMARCC1, SMARCC2, SMARCD1, SMARCD2, SMARCD3, SMARCE1, SMC1B, SMC2, SMC3, SMC4, SMCO4,
SMCP, SMCR8, SMDT1, SMG1, SMG1P1, SMG1P3, SMG1P5, SMG5, SMG6, SMG8, SMIM10L2A, SMIM12, SMIM13, SMIM15, SMIM2-AS1, SMIM26, SMIM29, SMIM3, SMIM30, SMIM36, SMIM45, SMIM5, SMIM7, SMNDC1, SMNP,
SMOC1, SMPD3, SMPD4, SMPD4BP, SMTN, SMU1, SMUG1, SMURF1, SMYD3, SMYD4, SMYD5, SNAI1, SNAI2, SNAI3-AS1, SNAP23, SNAP25-AS1, SNAP47, SNAP91, SNAPC2, SNAPC3, SNAPC4, SNAPC5, SNAPIN, SNCA, SNCB,
SND1, SNED1, SNF8, SNHG11, SNHG15, SNHG16, SNHG17, SNHG19, SNHG20, SNHG26, SNHG28, SNHG29, SNHG32, SNHG33, SNHG4, SNHG5, SNHG7, SNIP1, SNN, SNORA13, SNORA17A, SNORA17B, SNORA21, SNORA33, SNORA37,
SNORA48, SNORA60, SNORA70J, SNORA74, SNORA74C-1, SNORA74C-2, SNORA78, SNORC, SNORD100, SNORD101, SNORD115-8, SNORD118, SNORD12C, SNORD13, SNORD13P3, SNORD15A, SNORD1C, SNORD3P1, SNORD42B, SNORD43, SNORD46, SNORD48, SNORD49A, SNORD52, SNORD54,
SNORD55, SNORD58A, SNORD58B, SNORD60, SNORD65, SNORD8, SNORD83B, SNORD84, SNPH, SNRK, SNRNP200, SNRNP27, SNRNP35, SNRNP40, SNRNP70, SNRPA1, SNRPB, SNRPB2, SNRPC, SNRPD1, SNRPD2, SNRPE, SNRPF, SNRPF-DT, SNRPG,
SNTB1, SNTB2, SNTG1, SNU13, SNUPN, SNW1, SNX1, SNX10, SNX10-AS1, SNX11, SNX12, SNX13, SNX14, SNX15, SNX16, SNX17, SNX18, SNX19, SNX2, SNX25, SNX25P1, SNX27, SNX29, SNX3, SNX30,
SNX30-DT, SNX31, SNX33, SNX4, SNX5, SNX6, SNX8, SNX9, SOAT1, SOCS2, SOCS3, SOCS4, SOCS5, SORBS2, SORBS3, SORCS2, SORL1, SORT1, SOS1, SOS2, SOWAHA, SOX11, SOX13, SOX2-OT, SOX6,
SOX7-AS1, SOX9-AS1, SP100, SP140, SP2, SP3, SP4, SP5, SP7, SP8, SPACA6, SPACA9, SPAG1, SPAG16, SPAG17, SPAG4, SPAG6, SPAG7, SPAG8, SPAG9, SPART, SPART-AS1, SPATA13, SPATA17, SPATA2,
SPATA20, SPATA24, SPATA2L, SPATA31F3, SPATA32, SPATA33, SPATA4, SPATA41, SPATA6, SPATA6L, SPATA7, SPATS2, SPATS2L, SPCS1, SPCS2, SPCS3, SPCS3-AS1, SPDYA, SPECC1, SPECC1-DT, SPECC1L, SPECC1L-ADORA2A, SPEF1, SPEF2, SPEG,
SPEN, SPEN-AS1, SPG11, SPHK1, SPHK2, SPI1, SPICE1, SPIDR, SPIN1, SPIN2B, SPIN3, SPIN4, SPINK2, SPINT2, SPIRE1, SPIRE2, SPMIP2, SPMIP4, SPN, SPNS1, SPOCD1, SPOCK1, SPOCK2, SPON2, SPOPL,
SPPL2B, SPPL3, SPRED1, SPRED2, SPRR2A, SPRTN, SPRY1, SPRY2, SPRY4, SPRYD4, SPRYD7, SPSB1, SPSB3, SPTAN1, SPTB, SPTBN1, SPTBN4, SPTBN5, SPTLC1, SPTLC2, SPTLC3, SPTSSB, SPTY2D1, SPX, SQLE,
SQLE-DT, SQSTM1, SRA1, SRC, SRCAP, SRCIN1, SRD5A1, SRD5A3, SREBF1, SREBF2, SREK1, SRF, SRFBP1, SRGAP1, SRGAP3, SRGN, SRI, SRP19, SRP54, SRP68, SRP72P2, SRP9, SRPK1, SRPK2, SRPK2P1,
SRPRA, SRPRB, SRRD, SRRM1, SRRM2, SRRM2-AS1, SRRM3, SRRM5, SRRT, SRSF11, SRSF2, SRSF4, SRSF8, SRSF9, SRXN1, SS18, SSB, SSBP1, SSBP2, SSBP3, SSBP4, SSH1, SSH2, SSH3, SSNA1,
SSPN, SSPN-AS1, SSR2, SSR3, SSR4, SSR4P1, SSTR5-AS1, SSU72, SSU72-AS1, SSUH2, SSX2IP, ST13, ST20, ST20-MTHFS, ST3GAL1, ST3GAL2, ST3GAL4, ST3GAL5, ST3GAL6, ST6GAL1, ST6GALNAC2, ST6GALNAC3, ST6GALNAC6, ST7-OT4, ST7L,
ST8SIA1, ST8SIA6, STAB2, STAG1, STAG1-DT, STAG2, STAG3L1, STAG3L3, STAG3L4, STAG3L5P, STAM2, STAMBP, STAP1, STAP2, STAR, STARD10, STARD13, STARD5, STARD6, STARD7, STAT1, STAT2, STAT4, STAT4-AS1, STAT6,
STAU1, STAU2, STEAP1, STEAP2, STEAP2-AS1, STEAP3, STEEP1, STIM1, STIM2, STIM2-AS1, STING1, STIP1, STK10, STK11IP, STK16, STK17A, STK17B, STK24, STK25, STK26, STK32A, STK32B, STK32C, STK33, STK4,
STK4-DT, STMN1, STMN3, STMP1, STN1, STOM, STOML1, STOML2, STOX1, STPG1, STPG2, STRA6, STRADB, STRN, STRN4, STT3A, STT3A-AS1, STT3B, STUB1, STUM, STX10, STX16, STX16-NPEPL1, STX18, STX18-AS1,
STX1A, STX1B, STX2, STX3, STX5, STX5-DT, STX7, STX8, STXBP1, STXBP2, STXBP3, STXBP4, STXBP6, STYK1, STYXL1, SUB1, SUCLA2, SUCLA2-AS1, SUCLG1, SUCLG2-DT, SUCO, SUDS3, SUFU, SUGCT, SUGP1,
SUGT1, SUGT1-DT, SUGT1P1, SUGT1P3, SULF2, SULT2B1, SUMF2, SUMO3, SUN1, SUN3, SUN5, SUOX, SUPT3H, SUPT4H1, SUPT5H, SUPT7L, SUPV3L1, SURF1, SURF2, SUSD6, SUV39H2, SUZ12, SV2B, SV2C, SVIL,
SVIL-AS1, SVIP, SWI5, SWSAP1, SYAP1, SYBU, SYCE2, SYCE3, SYCP2, SYK, SYMPK, SYN1, SYN3, SYNCRIP, SYNE1, SYNE2, SYNE3-AS1, SYNGAP1, SYNGR1, SYNGR2, SYNJ2, SYNJ2BP, SYNJ2BP-COX16, SYNM, SYNPO2,
SYNPO2L-AS1, SYNPR, SYNRG, SYP, SYS1, SYS1-DBNDD2, SYT1, SYT12, SYT17, SYT6, SYT7, SYT8, SYT9-AS1, SYTL2, SYTL3, SYVN1, SZRD1, SZT2, TAB1, TAB2, TACC1, TACC2, TACC3, TACO1, TACR1,
TACSTD2, TADA2B, TAF1, TAF10, TAF11, TAF12, TAF13, TAF15, TAF1A, TAF1B, TAF1C, TAF1D, TAF2, TAF3, TAF4, TAF4B, TAF5, TAF6, TAF8, TAF9, TAF9B, TAFA2, TAFA5, TAGAP, TAMM41,
TANGO2, TANGO6, TANK, TAOK3, TAP1, TAP2, TAPBPL, TAPT1, TAPT1-AS1, TARBP1, TARBP2, TARDBP, TARID, TARS1, TARS2, TARS3, TAS1R1, TAS2R2, TASL, TASOR2, TASP1, TAT-AS1, TATDN1, TATDN2, TATDN3,
TBC1D1, TBC1D10A, TBC1D10B, TBC1D12, TBC1D13, TBC1D14, TBC1D16, TBC1D17, TBC1D19, TBC1D20, TBC1D22A, TBC1D24, TBC1D25, TBC1D2B, TBC1D31, TBC1D3P7, TBC1D4, TBC1D5, TBC1D8, TBC1D8-AS1, TBC1D9B, TBCA, TBCCD1, TBCD, TBCEL,
TBCK, TBILA, TBKBP1, TBL1X, TBL1XR1, TBL3, TBP, TBPL1, TBPL2, TBR1, TBX1, TBX10, TBX15, TBX21, TBX3, TBX6, TBXAS1, TC2N, TCAM1P, TCEA2, TCEAL8, TCEAL9, TCEANC, TCERG1, TCERG1L,
TCF12, TCF24, TCF25, TCF3, TCF4, TCF7, TCF7L1, TCF7L1-IT1, TCF7L2, TCHP, TCIRG1, TCL1A, TCOF1, TCTN1, TCTN3, TDG, TDH, TDH-AS1, TDP1, TDP2, TDRD10, TDRD3, TDRD7, TDRKH, TDRKH-AS1,
TEAD1, TEAD2, TEAD3, TEC, TECPR1, TECPR2, TEDC1, TEF, TEFM, TEKT2, TEKT4, TELO2, TEN1, TEN1-CDK3, TENM4, TENT2, TENT4A, TENT4B, TERF1, TERF2, TES, TESC, TESK2, TESMIN, TET2,
TET3, TEX14, TEX19, TEX22, TEX26-AS1, TEX26-AS2, TEX261, TEX38, TEX48, TEX53, TEX55, TFAM, TFAP2A, TFB1M, TFDP1, TFDP2, TFE3, TFEB, TFF1, TFG, TFIP11, TFIP11-DT, TFPI2, TFPT, TFR2,
TG, TGFA, TGFB1, TGFB1I1, TGFBI, TGFBR1, TGFBR2, TGFBR3, TGIF1, TGM2, TGM5, TGS1, TH2LCRR, THADA, THAP10, THAP11, THAP2, THAP3, THAP4, THAP5, THAP6, THAP9-AS1, THBS1, THBS3, THBS4-AS1,
THEM4, THEM5, THEM6, THNSL1, THOC1, THOC2, THOC3, THOC5, THRA, THRAP3, THSD4, THTPA, THUMPD1, THUMPD2, THUMPD3, THYN1, TIAL1, TICAM1, TIGAR, TIGD1, TIGD2, TIGD3, TIGD5, TIGD6, TIGD7,
TIGIT, TIMCC, TIMM10, TIMM13, TIMM21, TIMM22, TIMM23, TIMM29, TIMM44, TIMM8B, TIMMDC1, TIMP1, TIMP2, TINAG, TINF2, TIPARP, TIPE2, TIPIN, TIPRL, TJAP1, TJP2, TJP3, TK1, TK2, TKT,
TLCD1, TLCD4, TLCD4-RWDD3, TLCD5, TLDC2, TLE1, TLE2, TLE3, TLE5, TLE6, TLK1, TLK2, TLL2, TLN1, TLN2, TLR1, TLR10, TLR3, TLR5, TLR6, TM2D2, TM2D3, TM4SF18, TM4SF19-AS1, TM4SF20,
TM6SF1, TM7SF2, TM7SF3, TM9SF1, TM9SF4, TMA7, TMA7B, TMBIM1, TMBIM4, TMBIM6, TMC1, TMC4, TMC5, TMC6, TMC7, TMC8, TMCC2, TMCC3, TMCO1, TMCO6, TMED1, TMED10, TMED3, TMED5, TMED7,
TMED7-TICAM2, TMED8, TMED9, TMEFF1, TMEM101, TMEM102, TMEM106B, TMEM106C, TMEM108, TMEM11, TMEM11-DT, TMEM114, TMEM115, TMEM116, TMEM117, TMEM120A, TMEM120B, TMEM121, TMEM123, TMEM123-DT, TMEM126A, TMEM127, TMEM128, TMEM129, TMEM131,
TMEM131L, TMEM132A, TMEM132B, TMEM132D, TMEM134, TMEM138, TMEM140, TMEM144, TMEM145, TMEM147, TMEM147-AS1, TMEM14A, TMEM14C, TMEM150A, TMEM154, TMEM156, TMEM158, TMEM160, TMEM161A, TMEM163, TMEM165, TMEM167A, TMEM167B, TMEM169, TMEM170A,
TMEM175, TMEM178A, TMEM179B, TMEM18, TMEM18-DT, TMEM181, TMEM183A, TMEM184A, TMEM184B, TMEM184B-AS1, TMEM185B, TMEM187, TMEM191A, TMEM192, TMEM198, TMEM200A, TMEM201, TMEM203, TMEM205, TMEM208, TMEM209, TMEM214, TMEM221, TMEM222, TMEM223,
TMEM229A, TMEM229B, TMEM230, TMEM231, TMEM232, TMEM234, TMEM235, TMEM237, TMEM240, TMEM243, TMEM25, TMEM252-DT, TMEM255B, TMEM256, TMEM259, TMEM260, TMEM263, TMEM263-DT, TMEM266, TMEM266-AS1, TMEM267, TMEM268, TMEM272, TMEM273, TMEM277P,
TMEM33, TMEM37, TMEM38A, TMEM39A, TMEM39B, TMEM40, TMEM41A, TMEM41B, TMEM42, TMEM44, TMEM45A, TMEM50A, TMEM50B, TMEM51, TMEM51-AS1, TMEM52, TMEM53, TMEM60, TMEM62, TMEM63A, TMEM64, TMEM65, TMEM67, TMEM68, TMEM69,
TMEM70, TMEM74B, TMEM79, TMEM82, TMEM87B, TMEM91, TMEM94, TMEM98, TMEM9B, TMIGD3, TMOD1, TMOD2, TMOD4, TMPO-AS1, TMPRSS12, TMSB10, TMSB15A, TMSB15B, TMSB4XP4, TMSB4Y, TMT1A, TMT1B, TMTC1, TMTC2, TMTC3,
TMTC4, TMUB1, TMUB2, TMX1, TMX2, TMX2-CTNND1, TMX3, TNFAIP2, TNFAIP3, TNFAIP8, TNFRSF10C, TNFRSF11A, TNFRSF11B, TNFRSF12A, TNFRSF13B, TNFRSF13C, TNFRSF14, TNFRSF17, TNFRSF18, TNFRSF19, TNFRSF1A, TNFRSF21, TNFRSF8, TNFSF10, TNFSF12,
TNFSF12-TNFSF13, TNFSF13, TNFSF13B, TNFSF14, TNFSF15, TNFSF4, TNIK, TNIP1, TNIP2, TNK1, TNK2, TNKS, TNKS2-DT, TNN, TNNI2, TNNT1, TNNT2, TNNT3, TNPO1, TNPO2, TNPO3, TNR, TNRC6B, TNRC6C, TNS1,
TNS2, TNS2-AS1, TNS3, TOB2, TOE1, TOGARAM2, TOLLIP, TOLLIP-DT, TOM1L1, TOM1L2, TOMM20L, TOMM22, TOMM40, TOMM40L, TOMM6, TOMM7, TONSL, TOP1, TOP1MT, TOP2A, TOP3A, TOP3B, TOP6BL, TOPBP1, TOR1A,
TOR1AIP1, TOR1AIP2, TOR1B, TOR2A, TOR4A, TOX, TOX-DT, TOX2, TOX4, TP53, TP53BP2, TP53I11, TP53I13, TP53I3, TP53TG1, TP53TG5, TP63, TP73, TPBG, TPCN1, TPD52, TPD52L1, TPD52L2, TPGS1, TPGS2,
TPH2, TPI1, TPI1P2, TPK1, TPM1, TPM2, TPM3, TPM3P9, TPM4, TPP1, TPP2, TPPP, TPPP3, TPR, TPRA1, TPRKB, TPRN, TPST1, TPST2, TPT1, TRABD2B, TRAC, TRADD, TRAF1, TRAF2,
TRAF3, TRAF3IP2, TRAF3IP2-AS1, TRAF3IP3, TRAF7, TRAFD1, TRAIP, TRAJ10, TRAJ11, TRAJ12, TRAJ41, TRAJ42, TRAJ47, TRAJ49, TRAJ59, TRAJ60, TRAJ61, TRAJ7, TRAK1, TRAK2, TRAM1, TRAM1L1, TRAM2, TRAM2-AS1, TRANK1,
TRAP1, TRAPPC10, TRAPPC12, TRAPPC13, TRAPPC14, TRAPPC2, TRAPPC2B, TRAPPC2L, TRAPPC3, TRAPPC4, TRAPPC5, TRAPPC6A, TRAPPC6B, TRAPPC8, TRAPPC9, TRAV10, TRAV12-2, TRAV13-1, TRAV13-2, TRAV16, TRAV17, TRAV18, TRAV2, TRAV20, TRAV25,
TRAV26-1, TRAV27, TRAV29DV5, TRAV30, TRAV32, TRAV34, TRAV35, TRAV36DV7, TRAV39, TRAV40, TRAV41, TRAV5, TRAV6, TRAV8-1, TRAV8-2, TRAV8-3, TRAV8-4, TRAV8-6, TRAV9-2, TRBV13, TRBV14, TRBV20-1, TRBV20OR9-2, TRBV29-1, TRBV29OR9-2,
TRBV5-1, TRBV5-5, TRBV8-1, TRBV9, TRCR1, TRDMT1, TREML4, TREX1, TREX2, TRG-AS1, TRGV1, TRGV10, TRGV2, TRGV3, TRGV4, TRGV5, TRGV5P, TRGV7, TRGV8, TRGV9, TRGVB, TRIAP1, TRIB1, TRIB2, TRIB3,
TRIM11, TRIM11-AS1, TRIM14, TRIM15, TRIM16, TRIM16L, TRIM22, TRIM23, TRIM24, TRIM25, TRIM27, TRIM31-AS1, TRIM34, TRIM36, TRIM38, TRIM39, TRIM4, TRIM41, TRIM44, TRIM45, TRIM46, TRIM47, TRIM52, TRIM59, TRIM6,
TRIM6-TRIM34, TRIM61, TRIM65, TRIM69, TRIM8, TRIO, TRIOBP, TRIP10, TRIP12, TRIP13, TRIP4, TRIR, TRIT1, TRMO, TRMT10A, TRMT10C, TRMT112, TRMT13, TRMT2A, TRMT44, TRMT5, TRMT6, TRMT61A, TRMT61B, TRPA1,
TRPC2, TRPC3, TRPC4, TRPC4AP, TRPC6P7, TRPM1, TRPM3, TRPM4, TRPM7, TRPM8, TRPV2, TRPV3, TRUB1, TSC1, TSC2, TSC22D1, TSC22D1-AS1, TSC22D2, TSC22D3, TSC22D4, TSEN15, TSEN2, TSEN34, TSEN54, TSFM,
TSGA10, TSHR, TSHZ1, TSLIG2, TSLIG3C, TSLP, TSN, TSNARE1, TSNAX, TSNAX-DISC1, TSNAX-DT, TSNAXIP1, TSPAN10, TSPAN12, TSPAN14, TSPAN16, TSPAN17, TSPAN31, TSPAN4, TSPAN6, TSPAN9, TSPEAR-AS1, TSPO, TSPOAP1, TSPOAP1-AS1,
TSPYL1, TSPYL4, TSR1, TSR2, TSR3, TSSK3, TST, TSTD1, TSTD3, TTBK1, TTC1, TTC12, TTC13, TTC14, TTC14-DT, TTC16, TTC19, TTC21A, TTC21B, TTC22, TTC23, TTC23L, TTC23L-AS1, TTC24, TTC27,
TTC28-AS1, TTC3, TTC33, TTC34, TTC36-AS1, TTC38, TTC39A, TTC39B, TTC4, TTC41P, TTC5, TTC7A, TTC7B, TTC8, TTC9, TTF1, TTI1, TTI2, TTK, TTL, TTLL1, TTLL11, TTLL12, TTLL13, TTLL3,
TTLL4, TTLL5, TTLL6, TTLL7, TTLL8, TTPAL, TTYH2, TTYH3, TUBA1A, TUBA1B, TUBA1C, TUBA3FP, TUBA4A, TUBA8, TUBB2A, TUBB8, TUBB8P1, TUBD1, TUBG1, TUBG2, TUBGCP2, TUBGCP3, TUBGCP4, TUBGCP6, TUFM,
TUG1, TULP3, TULP4, TUNAR, TUSC2, TUT7, TVP23A, TVP23B, TVP23C, TVP23C-CDRT4, TWF1, TWF2, TWSG1, TWSG1-DT, TXLNA, TXLNB, TXLNG, TXLNGY, TXNDC11, TXNDC12-AS1, TXNDC15, TXNL1, TXNL1P1, TXNL4A, TXNL4B,
TXNRD1, TYMP, TYRO3, TYSND1, TYW1, TYW2, U2AF1L4, U2AF2, U2SURP, U2SURP-AS1, U47924.2, U7, UAP1L1, UBA1, UBA5, UBA52, UBA6, UBA6-DT, UBAC1, UBAC2, UBAC2-AS1, UBALD1, UBALD2, UBAP1L, UBAP2,
UBASH3B, UBB, UBC, UBE2A, UBE2D1, UBE2D3, UBE2E1, UBE2E2, UBE2E2-DT, UBE2E3, UBE2F, UBE2F-SCLY, UBE2G1, UBE2G2, UBE2H, UBE2I, UBE2J2, UBE2K, UBE2L5, UBE2L6, UBE2Q1, UBE2Q2P1, UBE2Q2P13, UBE2Q2P6, UBE2R2,
UBE2V1, UBE2V1P4, UBE2V1P7, UBE2V2, UBE3A, UBE3B, UBE3C, UBE3D, UBE4A, UBE4B, UBFD1, UBIAD1, UBL3, UBL4A, UBL5, UBL7, UBL7-DT, UBN1, UBN2, UBOX5, UBQLN1, UBQLN1-AS1, UBQLN2, UBQLN4, UBR2,
UBR3, UBR4, UBR5, UBR7, UBTD1, UBTF, UBXN1, UBXN2A, UBXN2B, UBXN4, UBXN6, UBXN7, UCHL1-DT, UCHL3, UCHL5, UCK1, UCK2, UCKL1, UCN2, UFD1, UFD1-AS1, UFL1, UFSP1, UFSP2, UGCG,
UGDH, UGDH-AS1, UGGT1, UGT1A9, UGT2A3, UGT2B15, UGT2B17, UIMC1, ULBP3, ULK1, ULK2, ULK3, UMAD1, UMODL1, UMPS, UNC119, UNC119B, UNC13B, UNC13D, UNC45A, UNC50, UNC5A, UNC5B, UNC5CL, UNC79,
UNK, UNKL, UPF1, UPF2, UPF3A, UPK3B, UPP2, UQCC1, UQCC2, UQCC3, UQCC4, UQCC5, UQCC6, UQCR11, UQCRB, UQCRB-AS1, UQCRC1, UQCRFS1-DT, UQCRQ, URI1, URM1, UROD, UROS, USB1, USE1,
USF1, USF2, USH1G, USHBP1, USO1, USP11, USP12, USP13, USP14, USP15, USP16, USP18, USP19, USP2, USP2-AS1, USP20, USP21, USP22, USP24, USP27X, USP27X-DT, USP3, USP3-AS1, USP30, USP31,
USP33, USP34, USP34-DT, USP36, USP38, USP39, USP4, USP42, USP44, USP45, USP47, USP48, USP49, USP53, USP6NL, USP7, USP7-AS1, USP8, USP9X, UST, UTP11, UTP14A, UTP15, UTP20, UTP23,
UTP25, UTP3, UTP4, UTP6, UTRN, UTS2B, UTY, UVSSA, UXS1, UXT, VAMP1, VAMP3, VAMP4, VAMP7, VAMP8, VANGL2, VAPA, VAPB, VARS1, VARS2, VASH2, VASP, VAV1, VAV2, VAV3,
VAV3-AS1, VBP1, VCAM1, VCF1, VCF2, VCPKMT, VDR, VEGFA, VEGFB, VEGFC, VESTAR, VEZT, VGLL4, VHL, VILL, VIM, VIM-AS1, VIPR1, VIRMA, VIRMA-DT, VIT, VKORC1, VLDLR, VLDLR-AS1, VMA12,
VMA21, VMA22, VMP1, VN1R38P, VNN2, VNN3P, VOPP1, VPS13A, VPS13C, VPS13D, VPS16, VPS18, VPS26A, VPS33A, VPS33B, VPS33B-DT, VPS35, VPS35L, VPS36, VPS37A, VPS37B, VPS37C, VPS37D, VPS41, VPS45,
VPS4A, VPS4B, VPS50, VPS51, VPS52, VPS72, VPS8, VPS9D1, VPS9D1-AS1, VRK1, VRK3, VSIG1, VSIG10, VSIG10L, VSIR, VSNL1, VSTM2A, VSTM2L, VSTM4, VSX1, VTA1, VTI1A, VTI1B, VTN, VTRNA1-1,
VWA3B, VWA5A, VWA5B2, VWA7, VWA8, VWA8-AS1, VWC2L, VWCE, VWDE, VXN, WAC, WAPL, WAPL-DT, WARS1, WARS2, WARS2-AS1, WAS, WASF1, WASH3P, WASHC2A, WASHC2C, WASHC2FP, WASHC4, WASHC5, WBP1,
WBP2, WBP2NL, WBP4, WDCP, WDFY1, WDFY2, WDFY4, WDHD1, WDPCP, WDR1, WDR11, WDR11-DT, WDR12, WDR13, WDR17, WDR18, WDR19, WDR20, WDR24, WDR25, WDR3, WDR31, WDR33, WDR35, WDR35-DT,
WDR36, WDR37, WDR38, WDR4, WDR41, WDR43, WDR45, WDR47, WDR5, WDR53, WDR54, WDR59, WDR5B, WDR6, WDR62, WDR7, WDR70, WDR73, WDR74, WDR75, WDR77, WDR81, WDR82, WDR83, WDR83OS,
WDR86-AS1, WDR87, WDR89, WDR90, WDR91, WDR97, WDSUB1, WDTC1, WEE1, WEE2-AS1, WFDC2, WFDC3, WHR1, WHRN, WIF1, WIPF1, WIPI2, WIZ, WNK1, WNK2, WNT1, WNT10A, WNT11, WNT2, WNT2B,
WNT4, WNT5A, WNT5A-AS1, WNT7A, WRAP53, WRAP73, WRN, WSB1, WSCD1, WSCD2, WT1, WTAPP1, WWC1, WWC3, WWP2, WWTR1, XAB2, XAF1, XCL1, XCR1, XIST, XKR4, XKR4-AS1, XKR6, XKR9,
XPNPEP1, XPNPEP2, XPNPEP3, XPO1, XPO4, XPO5, XPO6, XPO7, XPOT, XPOTP1, XPR1, XRCC1, XRCC2, XRCC6, XRCC6P4, XRN1, XRN2, XRRA1, XTBD1, XXYLT1, XXYLT1-AS2, XYLB, XYLT1, XYLT2, YAE1,
YAE1-DT, YAF2, YAP1, YAP1-DT, YARS1, YARS2, YBEY, YDJC, YEATS4, YIPF2, YIPF3, YIPF6, YIPF7, YJU2, YJU2B, YKT6, YLPM1, YME1L1, YPEL1, YPEL3, YPEL3-DT, YTHDC2, YTHDF1, YTHDF2, YTHDF3,
YTHDF3P1, YWHAE, YWHAG, YWHAH, YWHAQ, YWHAZ, Y_RNA, Z82214.1, Z83839.2, Z93241.1, Z94721.1, Z95114.4, Z97205.1, Z97653.1, Z98749.1, Z98752.4, Z99572.1, Z99774.1, Z99943.1, ZBBX, ZBED1, ZBED11, ZBED3, ZBED3-AS1, ZBED4,
ZBED6, ZBED8L, ZBTB11, ZBTB11-AS1, ZBTB12, ZBTB14, ZBTB16, ZBTB17, ZBTB18, ZBTB20, ZBTB20-AS4, ZBTB20-AS5, ZBTB21, ZBTB22, ZBTB33, ZBTB34, ZBTB35, ZBTB38, ZBTB39, ZBTB4, ZBTB40, ZBTB42, ZBTB43, ZBTB44, ZBTB44-DT,
ZBTB45, ZBTB46, ZBTB48, ZBTB49, ZBTB5, ZBTB7A, ZBTB7B, ZBTB7C, ZBTB9, ZC3H10, ZC3H11A, ZC3H12C, ZC3H12D, ZC3H13, ZC3H14, ZC3H15, ZC3H18, ZC3H3, ZC3H4, ZC3H6, ZC3H7A, ZC3H7B, ZC3HAV1, ZC3HAV1L, ZC3HC1,
ZC4H2, ZCCHC10, ZCCHC14, ZCCHC17, ZCCHC2, ZCCHC4, ZCCHC7, ZCCHC9, ZCRB1, ZCWPW2, ZDHHC1, ZDHHC11, ZDHHC16, ZDHHC18, ZDHHC19, ZDHHC22, ZDHHC3, ZDHHC4, ZDHHC6, ZDHHC7, ZDHHC8, ZDHHC8BP, ZDHHC9, ZEB1, ZEB1-AS1,
ZEB2, ZEB2-AS1, ZER1, ZFAND1, ZFAND2A, ZFAND2A-DT, ZFAND3, ZFAND3-DT, ZFAND4, ZFAND5, ZFAND6, ZFAS1, ZFAT, ZFC3H1, ZFHX2, ZFHX3, ZFHX3-AS1, ZFP1, ZFP28, ZFP28-DT, ZFP30, ZFP36, ZFP36L1, ZFP37, ZFP41,
ZFP62, ZFP64, ZFP90, ZFPL1, ZFPM2, ZFR, ZFTA, ZFTRAF1, ZFX, ZFX-AS1, ZFY, ZFYVE1, ZFYVE19, ZFYVE21, ZFYVE27, ZFYVE28, ZFYVE9, ZGPAT, ZGRF1, ZHX1, ZHX1-C8orf76, ZHX2, ZHX3, ZIK1, ZKSCAN1,
ZKSCAN2, ZKSCAN2-DT, ZKSCAN3, ZKSCAN5, ZKSCAN7, ZKSCAN8, ZMAT1, ZMIZ1, ZMIZ1-AS1, ZMIZ2, ZMPSTE24, ZMYM3, ZMYM6, ZMYND10, ZMYND11, ZMYND15, ZMYND8, ZNF10, ZNF100, ZNF106, ZNF114, ZNF12, ZNF121, ZNF132, ZNF133,
ZNF134, ZNF136, ZNF138, ZNF140, ZNF142, ZNF143, ZNF143-AS1, ZNF146, ZNF148, ZNF155, ZNF16, ZNF165, ZNF169, ZNF17, ZNF174, ZNF175, ZNF18, ZNF180, ZNF181, ZNF185, ZNF189, ZNF19, ZNF2, ZNF20, ZNF200,
ZNF211, ZNF212, ZNF213, ZNF213-AS1, ZNF217, ZNF219, ZNF22-AS1, ZNF221, ZNF222, ZNF223, ZNF224, ZNF226, ZNF227, ZNF229, ZNF23, ZNF230, ZNF230-DT, ZNF232, ZNF234, ZNF235, ZNF236, ZNF239, ZNF25, ZNF25-DT, ZNF250,
ZNF251, ZNF252P, ZNF252P-AS1, ZNF254, ZNF256, ZNF26, ZNF260, ZNF263, ZNF264, ZNF266, ZNF268, ZNF271P, ZNF274, ZNF277, ZNF28, ZNF280B, ZNF280C, ZNF280D, ZNF281, ZNF282, ZNF283, ZNF284, ZNF285, ZNF286A, ZNF286B,
ZNF292, ZNF3, ZNF30, ZNF302, ZNF304, ZNF316, ZNF319, ZNF320, ZNF321P, ZNF324, ZNF324B, ZNF329, ZNF331, ZNF333, ZNF335, ZNF337, ZNF337-AS1, ZNF33A, ZNF33B, ZNF34, ZNF341, ZNF341-AS1, ZNF343, ZNF345, ZNF346,
ZNF35, ZNF350, ZNF354A, ZNF354B, ZNF366, ZNF37A, ZNF37BP, ZNF382, ZNF383, ZNF384, ZNF385A, ZNF385C, ZNF391, ZNF394, ZNF396, ZNF398, ZNF407-AS1, ZNF408, ZNF410, ZNF416, ZNF417, ZNF418, ZNF419, ZNF423, ZNF426,
ZNF426-DT, ZNF429, ZNF431, ZNF432, ZNF433-AS1, ZNF436, ZNF436-AS1, ZNF438, ZNF440, ZNF442, ZNF443, ZNF444, ZNF445, ZNF446, ZNF45, ZNF451, ZNF460, ZNF460-AS1, ZNF462, ZNF468, ZNF473, ZNF474-AS1, ZNF475, ZNF48, ZNF485,
ZNF487, ZNF490, ZNF491, ZNF492, ZNF493, ZNF501, ZNF502, ZNF503, ZNF503-AS2, ZNF506, ZNF507, ZNF510, ZNF511, ZNF511-PRAP1, ZNF514, ZNF516, ZNF518A, ZNF521, ZNF524, ZNF525, ZNF526, ZNF527, ZNF528, ZNF528-AS1, ZNF530,
ZNF532, ZNF536, ZNF540, ZNF541, ZNF543, ZNF544, ZNF547, ZNF548, ZNF549, ZNF550, ZNF551, ZNF552, ZNF554, ZNF555, ZNF558, ZNF559, ZNF559-ZNF177, ZNF561, ZNF561-AS1, ZNF565, ZNF568, ZNF569, ZNF570, ZNF571, ZNF571-AS1,
ZNF576, ZNF577, ZNF579, ZNF580, ZNF581, ZNF582, ZNF582-DT, ZNF583, ZNF584, ZNF585B, ZNF587B, ZNF589, ZNF592, ZNF593, ZNF594, ZNF594-DT, ZNF596, ZNF597, ZNF598, ZNF599, ZNF600, ZNF605, ZNF607, ZNF608, ZNF609,
ZNF610, ZNF611, ZNF614, ZNF615, ZNF616, ZNF620, ZNF621, ZNF623, ZNF624, ZNF627, ZNF628, ZNF638, ZNF639, ZNF646, ZNF649, ZNF649-AS1, ZNF653, ZNF664, ZNF665, ZNF668, ZNF669, ZNF670, ZNF670-ZNF695, ZNF671, ZNF675,
ZNF684, ZNF687, ZNF696, ZNF697, ZNF7, ZNF701, ZNF702P, ZNF703, ZNF706, ZNF71, ZNF713, ZNF714, ZNF717, ZNF721, ZNF726, ZNF737, ZNF740, ZNF746, ZNF747, ZNF749, ZNF75A, ZNF76, ZNF761, ZNF763, ZNF764,
ZNF765, ZNF767P, ZNF768, ZNF77, ZNF770, ZNF771, ZNF772, ZNF773, ZNF774, ZNF775, ZNF776, ZNF778, ZNF778-DT, ZNF780B, ZNF781, ZNF782, ZNF783, ZNF784, ZNF785, ZNF786, ZNF789, ZNF79, ZNF790, ZNF790-AS1, ZNF792,
ZNF793, ZNF793-AS1, ZNF804B, ZNF805, ZNF808, ZNF81, ZNF814, ZNF818P, ZNF821, ZNF827, ZNF829, ZNF830, ZNF833P, ZNF836, ZNF837, ZNF839, ZNF84-DT, ZNF843, ZNF844, ZNF850, ZNF850-DT, ZNF860, ZNF862, ZNF875, ZNF880,
ZNF890P, ZNF892, ZNF91, ZNFX1, ZNG1A, ZNG1B, ZNG1E, ZNHIT1, ZNHIT2, ZNHIT6, ZNRD2, ZNRF1, ZNRF2, ZP3, ZPBP2, ZPLD1, ZPR1, ZRANB2, ZRANB2-DT, ZRANB3, ZSCAN12, ZSCAN16, ZSCAN16-AS1, ZSCAN20, ZSCAN21,
ZSCAN22, ZSCAN23, ZSCAN25, ZSCAN26, ZSCAN30, ZSCAN31, ZSCAN32, ZSCAN5A, ZSCAN5A-AS1, ZSCAN9, ZSWIM4, ZSWIM5, ZSWIM6, ZSWIM7, ZSWIM8, ZSWIM9, ZUP1, ZW10, ZWINT, ZXDC, ZYG11A, ZYX, ZZEF1, ZZZ3
